LRRC59 (Homo sapiens): relations recorded in curated interaction databases

LRRC59 interacts with AAR2 (BioGRID) [PMID 28515276]; ABCF1 (BioGRID) [PMID 32788342]; ABCF2 (BioGRID) [PMID 34079125]; ABHD12 (BioGRID) [PMID 34079125]; ABL1 (IntAct/BioGRID) [PMID 25852190]; ACBD3 (BioGRID) [PMID 34079125]; ACBD5 (BioGRID) [PMID 34079125]; ACE2 (BioGRID) [PMID 34709727, 36057605]; ACSL3 (BioGRID) [PMID 34079125]; ADCY9 (BioGRID) [PMID 34079125]; ADPGK (BioGRID) [PMID 34079125]; AGO1 (IntAct) [PMID 17932509]; AGPS (BioGRID) [PMID 31536960]; AGR2 (BioGRID) [PMID 30575818]; AGTRAP (IntAct/BioGRID) [PMID 32296183]; AHCY (IntAct) [PMID 28877994]; AKAP11 (BioGRID) [PMID 34079125]; ALDH16A1 (BioGRID) [PMID 31536960]; ALDH3A2 (BioGRID) [PMID 34079125]; ANAPC2 (BioGRID) [PMID 34079125]; ANKLE2 (BioGRID) [PMID 34079125]; ANO10 (BioGRID) [PMID 34079125]; ANO6 (BioGRID) [PMID 34079125]; ANPEP (BioGRID) [PMID 34709727]; APBB1 (BioGRID) [PMID 34079125].
LRRC59 interacts with APMAP (BioGRID) [PMID 34079125]; APOE (BioGRID) [PMID 31536960]; APP (BioGRID) [PMID 21832049, 31536960, 34079125]; AQP1 (IntAct/BioGRID) [PMID 32296183]; ARAF (IntAct/BioGRID) [PMID 25852190]; ARF1 (BioGRID) [PMID 34079125]; ARF6 (BioGRID) [PMID 34079125]; ARHGAP1 (BioGRID) [PMID 34079125]; ARHGAP36 (IntAct/BioGRID) [PMID 32203420]; ARHGEF1 (BioGRID) [PMID 32203420]; ARL6IP5 (BioGRID) [PMID 34079125]; ARMCX2 (BioGRID) [PMID 31536960]; ARMCX3 (BioGRID) [PMID 31536960]; ARNT (BioGRID) [PMID 27684187]; ASCC3 (BioGRID) [PMID 32788342]; ASPH (IntAct/BioGRID) [PMID 28514442, 31536960, 34079125]; ATF6 (BioGRID) [PMID 34079125]; ATG5 (IntAct) [PMID 17353931]; ATL1 (BioGRID) [PMID 32788342, 34079125]; ATP1A1 (BioGRID) [PMID 34079125]; ATP2A1 (BioGRID) [PMID 34079125]; ATP2A2 (BioGRID) [PMID 31536960, 34079125]; ATP2B1 (BioGRID) [PMID 34079125]; ATP5F1A (BioGRID) [PMID 31536960]; ATP5F1B (BioGRID) [PMID 31536960].
LRRC59 interacts with ATP6AP2 (BioGRID) [PMID 34079125]; ATP6V1A (BioGRID) [PMID 31536960]; ATP6V1E1 (BioGRID) [PMID 31536960]; ATXN2L (BioGRID) [PMID 32788342]; AUP1 (BioGRID) [PMID 34079125]; B3GAT1 (BioGRID) [PMID 34079125]; B3GLCT (BioGRID) [PMID 34079125]; B4GAT1 (BioGRID) [PMID 34079125]; BAG5 (BioGRID) [PMID 32850835]; BAP1 (BioGRID) [PMID 35446349]; BCAP29 (BioGRID) [PMID 34079125]; BCAP31 (BioGRID) [PMID 34079125]; BCAR1 (IntAct) [PMID 28007913]; BCAR3 (IntAct) [PMID 17353931]; BCKDHA (BioGRID) [PMID 31536960]; BET1 (BioGRID) [PMID 34079125]; BIRC3 (BioGRID) [PMID 30948266]; BMI1 (IntAct) [PMID 34316702]; BRCA1 (BioGRID) [PMID 26831064]; BRD4 (BioGRID) [PMID 31239290, 32416067]; BRD7 (BioGRID) [PMID 30940648]; BRI3BP (BioGRID) [PMID 34079125]; BTF3 (BioGRID) [PMID 33644029]; C1orf131 (BioGRID) [PMID 26472760]; C2CD2L (BioGRID) [PMID 34079125].
LRRC59 interacts with C9orf78 (BioGRID) [PMID 35241646]; CALM1 (BioGRID) [PMID 35271311]; CALM2 (BioGRID) [PMID 35271311]; CALM3 (BioGRID) [PMID 35271311]; CALR (BioGRID) [PMID 34079125]; CALU (BioGRID) [PMID 34079125]; CAMLG (BioGRID) [PMID 32788342, 34079125]; CAND1 (IntAct/BioGRID) [PMID 21145461]; CANX (IntAct/BioGRID) [PMID 29568061, 31536960, 34079125, 35271311]; CAPRIN1 (BioGRID) [PMID 32788342]; CAPZB (BioGRID) [PMID 35271311]; CARS1 (BioGRID) [PMID 32788342]; CCDC124 (BioGRID) [PMID 34079125]; CCDC134 (BioGRID) [PMID 34079125]; CCDC47 (BioGRID) [PMID 34079125, 35271311]; CCDC8 (BioGRID) [PMID 24711643]; CCNA1 (IntAct) [PMID 17353931]; CCNF (BioGRID) [PMID 36114006]; CCNY (IntAct/BioGRID) [PMID 30021884]; CCPG1 (BioGRID) [PMID 34079125]; CD274 (BioGRID) [PMID 32941674]; CD81 (IntAct) [PMID 32900848]; CDC42 (BioGRID) [PMID 31871319]; CDCA3 (BioGRID) [PMID 34079125]; CDH1 (BioGRID) [PMID 25468996].
LRRC59 interacts with CDK5RAP3 (BioGRID) [PMID 34079125]; CDK9 (BioGRID) [PMID 26209609]; CDKAL1 (BioGRID) [PMID 34079125]; CEP131 (IntAct/BioGRID) [PMID 30021884]; CFTR (IntAct) [PMID 31324722, 36012204]; CHCHD3 (BioGRID) [PMID 31536960]; CHD3 (BioGRID) [PMID 28977666]; CHID1 (BioGRID) [PMID 34079125]; CHMP4C (BioGRID) [PMID 31586073]; CHMP7 (BioGRID) [PMID 34079125]; CHRNA9 (BioGRID) [PMID 26186194]; CIAO1 (BioGRID) [PMID 37689310]; CIAO2B (IntAct/BioGRID) [PMID 30021884]; CIP2A (BioGRID) [PMID 25833693]; CISD2 (BioGRID) [PMID 34079125]; CIT (BioGRID) [PMID 31586073]; CKAP4 (BioGRID) [PMID 32788342, 34079125]; CKAP5 (BioGRID) [PMID 32788342]; CLCC1 (BioGRID) [PMID 34079125]; CLEC4D (BioGRID) [PMID 34709727]; CLEC4E (BioGRID) [PMID 34709727]; CLGN (BioGRID) [PMID 34079125]; CLMN (BioGRID) [PMID 34079125]; CLN6 (BioGRID) [PMID 34079125]; CLPTM1 (BioGRID) [PMID 34079125].
LRRC59 interacts with CLPTM1L (BioGRID) [PMID 34079125]; CMTM3 (IntAct/BioGRID) [PMID 32296183]; CMTM5 (IntAct/BioGRID) [PMID 32296183]; CNIH1 (IntAct/BioGRID) [PMID 32296183]; CNOT1 (BioGRID) [PMID 32788342]; CNPY2 (BioGRID) [PMID 34079125]; CNPY3 (BioGRID) [PMID 34079125]; COL14A1 (BioGRID) [PMID 34079125]; COLGALT1 (BioGRID) [PMID 34079125]; COQ8A (IntAct/BioGRID) [PMID 32707033]; CORO1B (BioGRID) [PMID 31536960]; CORO1C (BioGRID) [PMID 31536960]; COX6B1 (BioGRID) [PMID 31536960]; CPD (BioGRID) [PMID 34079125]; CSNK2A1 (IntAct/BioGRID) [PMID 22113938]; CSNK2B (BioGRID) [PMID 35271311]; CTBP1 (IntAct) [PMID 31041561]; CTSA (BioGRID) [PMID 34079125]; CTTN (IntAct) [PMID 28877994]; CUL3 (BioGRID) [PMID 35563538]; CUL7 (BioGRID) [PMID 24711643]; CXADR (BioGRID) [PMID 34079125]; CYB5A (BioGRID) [PMID 34079125]; CYB5R1 (BioGRID) [PMID 31536960]; CYB5R3 (BioGRID) [PMID 31536960].
LRRC59 interacts with CYC1 (BioGRID) [PMID 31536960]; CYP2C9 (BioGRID) [PMID 34079125]; DCPS (BioGRID) [PMID 29478914]; DDOST (BioGRID) [PMID 34079125]; DDRGK1 (BioGRID) [PMID 32788342, 32807901, 34079125]; DDX17 (BioGRID) [PMID 32788342]; DDX21 (BioGRID) [PMID 32788342]; DDX24 (BioGRID) [PMID 35864588]; DDX27 (BioGRID) [PMID 32788342]; DERL1 (BioGRID) [PMID 34079125]; DHCR7 (BioGRID) [PMID 34079125]; DHFR2 (BioGRID) [PMID 34079125]; DHRS13 (BioGRID) [PMID 34079125]; DHRS7 (BioGRID) [PMID 34079125]; DHX29 (BioGRID) [PMID 32788342]; DHX30 (BioGRID) [PMID 32788342]; DHX36 (BioGRID) [PMID 32788342]; DHX57 (BioGRID) [PMID 34079125]; DHX9 (BioGRID) [PMID 32788342]; DIPK2A (IntAct) [PMID 29666759]; DIRAS3 (BioGRID) [PMID 34079125]; DNAJB11 (BioGRID) [PMID 34079125]; DNAJB12 (BioGRID) [PMID 34079125]; DNAJC1 (BioGRID) [PMID 33957083, 34079125]; DNAJC10 (BioGRID) [PMID 34079125].
LRRC59 interacts with DNAJC16 (BioGRID) [PMID 33957083, 34079125]; DNAJC25 (BioGRID) [PMID 33957083]; DNAJC3 (BioGRID) [PMID 34079125]; DOCK8 (IntAct/BioGRID) [PMID 32203420]; DOLPP1 (BioGRID) [PMID 34079125]; DOT1L (BioGRID) [PMID 35850772]; DPF2 (BioGRID) [PMID 28533407]; DPP4 (BioGRID) [PMID 34709727]; DSC2 (BioGRID) [PMID 32788342]; DSG2 (BioGRID) [PMID 32788342, 34079125]; EBP (IntAct/BioGRID) [PMID 32296183]; EDDM3B (IntAct/BioGRID) [PMID 32296183]; EEF2 (BioGRID) [PMID 31536960]; EFTUD2 (BioGRID) [PMID 28515276]; EGFR (IntAct) [PMID 15657067]; EGLN3 (BioGRID) [PMID 26972000]; EHBP1 (BioGRID) [PMID 34079125]; EI24 (BioGRID) [PMID 34079125]; EIF2A (BioGRID) [PMID 32788342]; EIF2AK3 (BioGRID) [PMID 34079125]; EIF2B1 (BioGRID) [PMID 32788342]; EIF2B3 (BioGRID) [PMID 32788342]; EIF2B4 (BioGRID) [PMID 32788342]; EIF2B5 (BioGRID) [PMID 32788342]; EIF3A (BioGRID) [PMID 32788342].
LRRC59 interacts with EIF3C (BioGRID) [PMID 32788342]; EIF5 (BioGRID) [PMID 32788342]; EIF6 (IntAct) [PMID 17353931]; ELOVL2 (BioGRID) [PMID 34079125]; ELOVL5 (BioGRID) [PMID 34079125]; EMC1 (BioGRID) [PMID 34079125]; EMC2 (IntAct/BioGRID) [PMID 26496610, 31536960]; EMC4 (BioGRID) [PMID 27342126, 31536960]; EMC7 (BioGRID) [PMID 34079125]; EMC8 (BioGRID) [PMID 31536960, 34079125]; EMD (BioGRID) [PMID 34079125]; ENPP1 (BioGRID) [PMID 34079125]; EPB41 (IntAct) [PMID 17353931]; EPHA8 (IntAct/BioGRID) [PMID 35384245]; ERAP1 (BioGRID) [PMID 34079125]; ERAP2 (BioGRID) [PMID 34079125]; ERGIC1 (BioGRID) [PMID 34079125]; ERGIC2 (BioGRID) [PMID 34079125]; ERLIN1 (BioGRID) [PMID 34079125]; ERLIN2 (BioGRID) [PMID 34079125]; ERO1A (BioGRID) [PMID 34079125]; ERO1B (BioGRID) [PMID 34079125]; ERP29 (BioGRID) [PMID 34079125]; ERP44 (BioGRID) [PMID 34079125]; ESR2 (IntAct/BioGRID) [PMID 21182203, 29509190].
LRRC59 interacts with ESYT1 (BioGRID) [PMID 34079125]; ESYT2 (BioGRID) [PMID 34079125]; EWSR1 (BioGRID) [PMID 24999758]; EXOSC4 (IntAct/BioGRID) [PMID 26496610]; EZH2 (BioGRID) [PMID 27634302, 36517590]; FAF2 (BioGRID) [PMID 34079125]; FAM169A (BioGRID) [PMID 34079125]; FANCD2 (BioGRID) [PMID 31180492]; FAS (BioGRID) [PMID 34917906]; FKBP10 (BioGRID) [PMID 34079125]; FKBP14 (BioGRID) [PMID 34079125]; FKBP2 (BioGRID) [PMID 34079125]; FKBP8 (BioGRID) [PMID 32877691, 34079125]; FN1 (IntAct/BioGRID) [PMID 19738201]; FNDC3A (BioGRID) [PMID 32788342, 34079125]; FOS (IntAct) [PMID 20195357]; FOXRED2 (BioGRID) [PMID 34079125]; FTSJ1 (IntAct) [PMID 17353931]; FXR1 (BioGRID) [PMID 32788342, 34079125]; FZR1 (BioGRID) [PMID 33306668]; G3BP1 (BioGRID) [PMID 32788342]; G3BP2 (BioGRID) [PMID 35271311]; GANAB (BioGRID) [PMID 34079125]; GGT7 (BioGRID) [PMID 32788342, 34079125]; GIGYF2 (BioGRID) [PMID 32788342].
LRRC59 interacts with GJA1 (BioGRID) [PMID 34079125]; GJD3 (BioGRID) [PMID 34079125]; GOLGA3 (BioGRID) [PMID 34079125]; GORASP1 (BioGRID) [PMID 34079125]; GORASP2 (BioGRID) [PMID 34079125]; GPAT3 (BioGRID) [PMID 34079125]; GPAT4 (BioGRID) [PMID 34079125]; GPX8 (BioGRID) [PMID 34079125]; GRAMD1A (BioGRID) [PMID 34079125]; GRAMD4 (BioGRID) [PMID 34079125]; GRK4 (IntAct/BioGRID) [PMID 32707033]; GSK3B (BioGRID) [PMID 30711629]; GTPBP4 (BioGRID) [PMID 32788342]; GXYLT1 (BioGRID) [PMID 34079125]; H2BC17 (BioGRID) [PMID 34079125]; H3C1 (BioGRID) [PMID 36089195]; H3C10 (BioGRID) [PMID 36089195]; H3C11 (BioGRID) [PMID 36089195]; H3C12 (BioGRID) [PMID 36089195]; H3C2 (BioGRID) [PMID 36089195]; H3C3 (BioGRID) [PMID 36089195]; H3C4 (BioGRID) [PMID 36089195]; H3C6 (BioGRID) [PMID 36089195]; H3C7 (BioGRID) [PMID 36089195]; H3C8 (BioGRID) [PMID 36089195].
LRRC59 interacts with H4C1 (BioGRID) [PMID 30804502]; H4C11 (BioGRID) [PMID 30804502]; H4C12 (BioGRID) [PMID 30804502]; H4C13 (BioGRID) [PMID 30804502]; H4C14 (BioGRID) [PMID 30804502]; H4C15 (BioGRID) [PMID 30804502]; H4C16 (BioGRID) [PMID 30804502]; H4C2 (BioGRID) [PMID 30804502]; H4C3 (BioGRID) [PMID 30804502]; H4C4 (BioGRID) [PMID 30804502]; H4C5 (BioGRID) [PMID 30804502]; H4C6 (BioGRID) [PMID 30804502]; H4C8 (BioGRID) [PMID 30804502]; H4C9 (BioGRID) [PMID 30804502]; HACD3 (BioGRID) [PMID 31536960]; HADHB (BioGRID) [PMID 31536960]; HDAC6 (BioGRID) [PMID 35676659]; HDGF (IntAct/BioGRID) [PMID 21907836]; HDLBP (BioGRID) [PMID 32788342, 36244648]; HLA-B (IntAct) [PMID 17353931]; HLA-C (BioGRID) [PMID 34079125]; HM13 (BioGRID) [PMID 34079125]; HMOX2 (BioGRID) [PMID 31536960, 34079125]; HNRNPK (BioGRID) [PMID 32788342]; HNRNPM (BioGRID) [PMID 26344197, 32788342].
LRRC59 interacts with HRAS (IntAct) [PMID 30194290]; HSD17B11 (BioGRID) [PMID 34079125]; HSD17B4 (BioGRID) [PMID 31536960]; HSD3B7 (BioGRID) [PMID 34079125]; HSF1 (BioGRID) [PMID 36339263]; HSP90B1 (BioGRID) [PMID 34079125]; HSPA13 (BioGRID) [PMID 34079125]; HSPA5 (BioGRID) [PMID 34079125, 36042349]; HSPA8 (BioGRID) [PMID 32687490]; HYOU1 (BioGRID) [PMID 34079125]; IGF1R (IntAct/BioGRID) [PMID 35384245]; IGF2BP1 (BioGRID) [PMID 32788342]; IGF2BP3 (BioGRID) [PMID 32788342, 35031058]; IGF2R (BioGRID) [PMID 34079125]; IKBIP (BioGRID) [PMID 34079125]; IKBKE (IntAct) [PMID 17353931]; ILF3 (BioGRID) [PMID 22939629, 31536960, 32788342]; IMMT (BioGRID) [PMID 31536960]; INF2 (BioGRID) [PMID 32788342, 34079125]; ISG15 (BioGRID) [PMID 33024031]; ITFG1 (BioGRID) [PMID 25437307]; ITGA4 (BioGRID) [PMID 22623428]; ITGB1 (BioGRID) [PMID 34079125]; ITPR3 (BioGRID) [PMID 34079125]; ITPRID2 (BioGRID) [PMID 34079125].
LRRC59 interacts with JAG2 (BioGRID) [PMID 34079125]; JPH1 (BioGRID) [PMID 34079125]; JUN (IntAct) [PMID 25609649]; KARS1 (BioGRID) [PMID 31536960]; KCNH3 (IntAct/BioGRID) [PMID 30021884]; KIF23 (BioGRID) [PMID 31586073]; KLF15 (IntAct/BioGRID) [PMID 35140242]; KLF16 (IntAct/BioGRID) [PMID 35140242]; KLF8 (IntAct/BioGRID) [PMID 35140242]; KRAS (IntAct/BioGRID) [PMID 30194290]; KRT1 (BioGRID) [PMID 32788342]; KRT10 (BioGRID) [PMID 32788342]; KRT2 (BioGRID) [PMID 32788342]; KRT9 (BioGRID) [PMID 32788342]; KTN1 (BioGRID) [PMID 32788342, 34079125]; LACTB (BioGRID) [PMID 31536960]; LAMB1 (BioGRID) [PMID 34079125]; LAMC1 (BioGRID) [PMID 34079125]; LAMP1 (IntAct/BioGRID) [PMID 29568061, 34079125]; LAMP2 (BioGRID) [PMID 34079125]; LAMP3 (BioGRID) [PMID 34079125]; LAMTOR2 (BioGRID) [PMID 31536960]; LARP1 (BioGRID) [PMID 32788342]; LARP4 (BioGRID) [PMID 32788342]; LARP4B (BioGRID) [PMID 32788342].
LRRC59 interacts with LBR (BioGRID) [PMID 34079125]; LEMD3 (BioGRID) [PMID 34079125]; LMAN1 (BioGRID) [PMID 34079125]; LMAN2 (BioGRID) [PMID 34079125]; LMBR1L (BioGRID) [PMID 31073040]; LMF2 (BioGRID) [PMID 34079125]; LMNA (BioGRID) [PMID 22412018, 34079125]; LMNB1 (BioGRID) [PMID 34079125]; LMNB2 (BioGRID) [PMID 34079125]; LNPEP (BioGRID) [PMID 34079125]; LNPK (BioGRID) [PMID 34079125]; LRIG2 (BioGRID) [PMID 34079125]; LRPAP1 (BioGRID) [PMID 34079125]; LRPPRC (BioGRID) [PMID 31536960]; LRRK2 (IntAct/BioGRID) [PMID 31046837]; LSG1 (BioGRID) [PMID 32788342, 34079125]; LSM1 (BioGRID) [PMID 29395067]; MACO1 (BioGRID) [PMID 32788342, 34079125]; MAGT1 (BioGRID) [PMID 34079125]; MAK (IntAct/BioGRID) [PMID 32707033]; MANF (BioGRID) [PMID 34079125]; MAP2K2 (IntAct/BioGRID) [PMID 32707033]; MAP4K4 (IntAct/BioGRID) [PMID 30021884]; MAPT (IntAct) [PMID 35063084]; MARCKS (BioGRID) [PMID 34079125].
LRRC59 interacts with MAST3 (IntAct/BioGRID) [PMID 25852190]; MBOAT7 (BioGRID) [PMID 34079125]; MBTPS1 (BioGRID) [PMID 34079125]; MCC (IntAct) [PMID 17353931]; MCM2 (BioGRID) [PMID 25963833]; MDN1 (BioGRID) [PMID 32788342]; MED1 (IntAct/BioGRID) [PMID 30021884]; MESD (BioGRID) [PMID 34079125]; METTL14 (IntAct/BioGRID) [PMID 29507755]; MIA3 (BioGRID) [PMID 34079125]; MIB1 (BioGRID) [PMID 34079125]; MINPP1 (BioGRID) [PMID 34079125]; MKLN1 (IntAct/BioGRID) [PMID 30021884]; MLEC (BioGRID) [PMID 34079125]; MMGT1 (BioGRID) [PMID 34079125]; MOGS (BioGRID) [PMID 34079125]; MOSPD2 (IntAct/BioGRID) [PMID 29858488, 34079125]; MOV10 (BioGRID) [PMID 32788342]; MOXD1 (BioGRID) [PMID 34079125]; MPG (IntAct/BioGRID) [PMID 17353931]; MSH6 (BioGRID) [PMID 32788342]; MSX2 (BioGRID) [PMID 35356984]; MTDH (BioGRID) [PMID 22199357, 32788342, 34079125]; MTNR1A (IntAct/BioGRID/HPRD) [PMID 17215244, 26514267]; MXRA7 (BioGRID) [PMID 32788342, 34079125].
LRRC59 interacts with MYC (IntAct/BioGRID) [PMID 20848231, 35013218, 35140242]; MYCN (BioGRID) [PMID 35013218]; MYDGF (BioGRID) [PMID 34079125]; MYH11 (IntAct/BioGRID) [PMID 26496610]; NAA40 (BioGRID) [PMID 33916271]; NAPA (IntAct) [PMID 28877994]; NAPG (IntAct) [PMID 28877994]; NBAS (BioGRID) [PMID 34079125]; NCBP3 (IntAct) [PMID 32960270]; NCLN (BioGRID) [PMID 34079125]; NCSTN (BioGRID) [PMID 34079125]; NDC1 (BioGRID) [PMID 34079125]; NDRG4 (IntAct/BioGRID) [PMID 32296183]; NDUFA2 (BioGRID) [PMID 31536960]; NDUFA8 (BioGRID) [PMID 31536960]; NDUFB10 (BioGRID) [PMID 31536960]; NDUFS1 (BioGRID) [PMID 31536960]; NDUFS3 (BioGRID) [PMID 31536960]; NDUFS5 (BioGRID) [PMID 31536960]; NDUFS7 (BioGRID) [PMID 31536960]; NDUFS8 (BioGRID) [PMID 31536960]; NDUFV1 (BioGRID) [PMID 31536960]; NDUFV2 (BioGRID) [PMID 31536960]; NENF (BioGRID) [PMID 34079125]; NFX1 (BioGRID) [PMID 31059266].
LRRC59 interacts with NFXL1 (BioGRID) [PMID 34079125]; NHLRC2 (BioGRID) [PMID 31594818]; NIPSNAP1 (BioGRID) [PMID 31536960]; NMRAL1 (BioGRID) [PMID 31796584]; NNT (BioGRID) [PMID 31536960]; NOMO2 (BioGRID) [PMID 34079125]; NOP56 (BioGRID) [PMID 32788342]; NOTCH2 (BioGRID) [PMID 34079125]; NPM1 (BioGRID) [PMID 32788342]; NR2C2 (BioGRID) [PMID 30463901]; NRAS (IntAct) [PMID 30194290]; NSDHL (BioGRID) [PMID 32788342, 34079125]; NTRK1 (BioGRID) [PMID 25921289]; NUAK1 (IntAct/BioGRID) [PMID 32707033]; NUCB1 (BioGRID) [PMID 34079125]; NUCB2 (BioGRID) [PMID 34079125]; NUDCD2 (BioGRID) [PMID 32665550]; NUFIP2 (BioGRID) [PMID 32788342]; NUMA1 (BioGRID) [PMID 32788342]; NUP107 (BioGRID) [PMID 34079125]; NUP133 (BioGRID) [PMID 34079125]; NUP155 (BioGRID) [PMID 34079125]; NUP210 (BioGRID) [PMID 34079125]; NUP98 (BioGRID) [PMID 34079125]; OBSL1 (BioGRID) [PMID 24711643, 31343991].
LRRC59 interacts with ONECUT1 (BIND) [PMID 14988562]; OS9 (BioGRID) [PMID 34079125]; OSBPL11 (BioGRID) [PMID 34079125]; OSBPL8 (BioGRID) [PMID 34079125]; OTUB1 (IntAct) [PMID 26752685]; P2RY6 (IntAct/BioGRID) [PMID 30833792]; P3H1 (BioGRID) [PMID 34079125]; P3H3 (BioGRID) [PMID 34079125]; P4HA1 (BioGRID) [PMID 31536960, 34079125]; P4HA2 (BioGRID) [PMID 34079125]; P4HB (BioGRID) [PMID 34079125]; PA2G4 (BioGRID) [PMID 34079125]; PABPC1 (BioGRID) [PMID 32788342]; PABPC4 (BioGRID) [PMID 32788342]; PANX1 (BioGRID) [PMID 34079125]; PBXIP1 (BioGRID) [PMID 34079125]; PCNA (IntAct) [PMID 26030842]; PCSK6 (BioGRID) [PMID 34079125]; PCYOX1 (BioGRID) [PMID 34079125]; PCYOX1L (BioGRID) [PMID 34079125]; PDAP1 (BioGRID) [PMID 32788342]; PDCL (BioGRID) [PMID 34079125]; PDE3B (BioGRID) [PMID 34079125]; PDHA1 (IntAct/BioGRID) [PMID 29128334, 31536960]; PDHB (BioGRID) [PMID 31536960].
LRRC59 interacts with PDIA3 (BioGRID) [PMID 34079125]; PDIA4 (BioGRID) [PMID 34079125]; PDIA5 (BioGRID) [PMID 34079125]; PDIA6 (BioGRID) [PMID 34079125]; PDPK1 (IntAct/BioGRID) [PMID 31980649]; PDZD8 (BioGRID) [PMID 34079125]; PGAM5 (BioGRID) [PMID 31536960]; PGRMC1 (BioGRID) [PMID 34079125]; PGRMC2 (BioGRID) [PMID 34079125]; PHB1 (BioGRID) [PMID 27025967, 31536960]; PHB2 (BioGRID) [PMID 31536960]; PHGDH (IntAct) [PMID 28877994]; PIGG (BioGRID) [PMID 34079125]; PIGK (BioGRID) [PMID 34079125]; PIGN (BioGRID) [PMID 34079125]; PIGO (BioGRID) [PMID 34079125]; PIGS (BioGRID) [PMID 34079125]; PIGT (BioGRID) [PMID 34079125]; PIH1D1 (BioGRID) [PMID 28515276]; PIM3 (IntAct/BioGRID) [PMID 32707033]; PKMYT1 (BioGRID) [PMID 34079125]; PKP2 (BioGRID) [PMID 32788342]; PLA2G4A (BioGRID) [PMID 35271311]; PLEKHA4 (BioGRID) [PMID 31091453]; PLEKHA7 (IntAct) [PMID 28877994].
LRRC59 interacts with PLOD1 (BioGRID) [PMID 34079125]; PLOD2 (BioGRID) [PMID 34079125]; PLOD3 (BioGRID) [PMID 34079125]; PLPP4 (IntAct/BioGRID) [PMID 32296183]; PLXNB2 (BioGRID) [PMID 34079125]; PMAIP1 (BioGRID) [PMID 32913203]; POFUT1 (BioGRID) [PMID 34079125]; POFUT2 (BioGRID) [PMID 34079125]; POGLUT1 (BioGRID) [PMID 34079125]; POGLUT2 (BioGRID) [PMID 34079125]; POGLUT3 (BioGRID) [PMID 34079125]; PON2 (BioGRID) [PMID 34079125]; POR (BioGRID) [PMID 31536960, 34079125]; PPIB (BioGRID) [PMID 34079125]; PPIC (BioGRID) [PMID 34079125]; PPP1R15B (BioGRID) [PMID 34079125]; PRDX3 (BioGRID) [PMID 31536960]; PRDX4 (BioGRID) [PMID 34079125]; PREB (BioGRID) [PMID 34079125]; PRKAB1 (IntAct) [PMID 17353931]; PRKCSH (BioGRID) [PMID 34079125]; PRKN (BioGRID) [PMID 35256949]; PRPF8 (BioGRID) [PMID 28515276, 32788342]; PRRC2A (BioGRID) [PMID 32788342]; PRRC2C (BioGRID) [PMID 32788342].
LRRC59 interacts with PSPC1 (BioGRID) [PMID 35271311]; PTDSS1 (BioGRID) [PMID 34079125]; PTGES2 (BioGRID) [PMID 31536960]; PTK7 (BioGRID) [PMID 34079125]; PTPN1 (BioGRID) [PMID 32877691, 34079125]; PTPN2 (BioGRID) [PMID 34079125]; PXMP2 (BioGRID) [PMID 34079125]; PYM1 (BioGRID) [PMID 32788342, 34079125]; QSOX2 (BioGRID) [PMID 34079125]; RAB11A (BioGRID) [PMID 37232246]; RAB29 (BioGRID) [PMID 34079125]; RAB35 (BioGRID) [PMID 34079125]; RAB3B (BioGRID) [PMID 34079125]; RAB3GAP1 (BioGRID) [PMID 34079125]; RAB3GAP2 (BioGRID) [PMID 34079125]; RAB4A (BioGRID) [PMID 34079125]; RAB5A (BioGRID) [PMID 34079125]; RAB5C (BioGRID) [PMID 34079125]; RAB7A (BioGRID) [PMID 34079125]; RAB9A (BioGRID) [PMID 34079125]; RABL3 (BioGRID) [PMID 34079125]; RAC1 (BioGRID) [PMID 31871319]; RAC2 (BioGRID) [PMID 31871319]; RAC3 (BioGRID) [PMID 31871319]; RACK1 (BioGRID) [PMID 32788342].
LRRC59 interacts with RAF1 (IntAct/BioGRID) [PMID 32707033, 36244648, 37045861]; RARA (BioGRID) [PMID 32788342]; RB1CC1 (BioGRID) [PMID 34226595]; RC3H2 (BioGRID) [PMID 30209976]; RCN1 (BioGRID) [PMID 34079125]; RCN2 (BioGRID) [PMID 31536960, 34079125]; RECQL4 (BioGRID) [PMID 29229926]; REEP2 (BioGRID) [PMID 34079125]; REEP4 (BioGRID) [PMID 34079125]; REEP5 (IntAct/BioGRID) [PMID 30021884, 34079125]; RETREG1 (BioGRID) [PMID 34079125]; RGPD5 (BioGRID) [PMID 34079125]; RGPD6 (BioGRID) [PMID 34079125]; RHBDD1 (BioGRID) [PMID 31177093]; RHBDF2 (BioGRID) [PMID 31177093]; RHOA (BioGRID) [PMID 31871319]; RHOC (BioGRID) [PMID 31871319]; RHOD (BioGRID) [PMID 31871319]; RHOG (BioGRID) [PMID 31871319]; RIGI (BioGRID) [PMID 31068071]; RIN3 (IntAct/BioGRID) [PMID 32552912]; RINT1 (BioGRID) [PMID 34079125]; RIPK4 (IntAct/BioGRID) [PMID 26972000]; RMDN3 (BioGRID) [PMID 32877691, 34079125]; RND1 (BioGRID) [PMID 31871319].
LRRC59 interacts with RND2 (BioGRID) [PMID 31871319]; RNF11 (BioGRID) [PMID 31985874]; RNF113A (BioGRID) [PMID 35819319]; RNF4 (BioGRID) [PMID 29180619]; RNF8 (BioGRID) [PMID 35831895]; RPL10 (BioGRID) [PMID 32788342]; RPL10A (BioGRID) [PMID 32788342]; RPL11 (BioGRID) [PMID 32788342]; RPL12 (BioGRID) [PMID 32788342]; RPL13 (BioGRID) [PMID 32788342]; RPL14 (BioGRID) [PMID 34079125]; RPL17 (BioGRID) [PMID 32788342]; RPL18 (BioGRID) [PMID 32788342]; RPL18A (BioGRID) [PMID 32788342]; RPL19 (BioGRID) [PMID 32788342]; RPL21 (BioGRID) [PMID 32788342]; RPL23 (BioGRID) [PMID 32788342]; RPL23A (BioGRID) [PMID 32788342]; RPL24 (BioGRID) [PMID 34079125]; RPL26 (BioGRID) [PMID 32788342]; RPL26L1 (BioGRID) [PMID 32788342]; RPL27 (BioGRID) [PMID 32788342]; RPL3 (BioGRID) [PMID 32788342]; RPL31 (BioGRID) [PMID 34079125]; RPL35 (BioGRID) [PMID 32788342].
LRRC59 interacts with RPL37A (BioGRID) [PMID 32788342]; RPL4 (BioGRID) [PMID 32788342]; RPL5 (BioGRID) [PMID 32788342]; RPL6 (BioGRID) [PMID 32788342]; RPL7A (BioGRID) [PMID 32788342, 34079125]; RPL8 (IntAct/BioGRID) [PMID 30021884, 32788342]; RPL9 (BioGRID) [PMID 32788342]; RPL9P7 (BioGRID) [PMID 32788342]; RPL9P8 (BioGRID) [PMID 32788342]; RPLP0 (BioGRID) [PMID 32788342]; RPLP2 (BioGRID) [PMID 32788342]; RPN1 (IntAct/BioGRID) [PMID 28877994, 34079125]; RPN2 (BioGRID) [PMID 34079125]; RPRD1B (IntAct) [PMID 28877994]; RPS10 (BioGRID) [PMID 32788342]; RPS15 (BioGRID) [PMID 32788342]; RPS15A (BioGRID) [PMID 32788342]; RPS16 (BioGRID) [PMID 32788342, 35271311]; RPS17 (BioGRID) [PMID 32788342]; RPS19 (BioGRID) [PMID 32788342]; RPS2 (BioGRID) [PMID 32788342]; RPS21 (BioGRID) [PMID 32788342]; RPS3 (BioGRID) [PMID 32788342]; RPS3A (BioGRID) [PMID 34079125]; RPS4X (BioGRID) [PMID 32788342].
LRRC59 interacts with RPS5 (BioGRID) [PMID 32788342]; RPS6 (BioGRID) [PMID 32788342]; RPS7 (BioGRID) [PMID 32788342]; RPS8 (BioGRID) [PMID 32788342]; RPSA (IntAct/BioGRID) [PMID 28877994, 32788342]; RPTOR (BioGRID) [PMID 25940091]; RRBP1 (IntAct/BioGRID) [PMID 28877994, 32788342, 34079125]; RRP1 (BioGRID) [PMID 32788342]; RRP12 (BioGRID) [PMID 32788342]; RRP1B (IntAct) [PMID 19710015]; RSL1D1 (IntAct/BioGRID) [PMID 30021884, 32788342]; RSPRY1 (IntAct) [PMID 28877994]; RTN1 (BioGRID) [PMID 34079125]; RTN3 (BioGRID) [PMID 32788342, 34079125]; RTN4 (BioGRID) [PMID 34079125]; RUVBL1 (BioGRID) [PMID 32788342]; SAFB (IntAct) [PMID 28877994]; SCARB1 (BioGRID) [PMID 32788342]; SCCPDH (BioGRID) [PMID 31536960]; SCD5 (BioGRID) [PMID 34079125]; SCFD1 (BioGRID) [PMID 34079125]; SDC4 (IntAct) [PMID 28877994]; SDF4 (BioGRID) [PMID 34079125]; SEC11A (BioGRID) [PMID 34079125]; SEC13 (IntAct) [PMID 28877994].
LRRC59 interacts with SEC22B (BioGRID) [PMID 34079125]; SEC23A (IntAct) [PMID 28877994]; SEC23B (IntAct) [PMID 28877994]; SEC24C (IntAct) [PMID 28877994]; SEC61B (BioGRID) [PMID 34079125, 35271311]; SEC62 (BioGRID) [PMID 34079125]; SEC63 (BioGRID) [PMID 33957083, 34079125]; SEH1L (IntAct) [PMID 28877994]; SEL1L (BioGRID) [PMID 34079125]; SELENOS (BioGRID) [PMID 34079125]; SELENOT (BioGRID) [PMID 34079125]; SEMA7A (IntAct) [PMID 28877994]; SENP2 (BioGRID) [PMID 34079125]; SEPHS1 (IntAct) [PMID 28877994]; SEPTIN2 (IntAct) [PMID 28877994]; SEPTIN7 (IntAct) [PMID 28877994]; SERBP1 (BioGRID) [PMID 32788342]; SERPINH1 (IntAct/BioGRID) [PMID 28877994, 34079125]; SET (IntAct) [PMID 28877994]; SETD1A (IntAct) [PMID 28877994]; SETD4 (IntAct/BioGRID) [PMID 26496610]; SF1 (IntAct) [PMID 28877994]; SF3B1 (BioGRID) [PMID 32788342]; SFN (BioGRID) [PMID 17361185]; SFPQ (IntAct) [PMID 28877994].
LRRC59 interacts with SFXN1 (BioGRID) [PMID 31536960]; SGF29 (IntAct) [PMID 28877994]; SGO1 (HPRD) [PMID 16541025]; SGPL1 (BioGRID) [PMID 35271311]; SGTA (IntAct) [PMID 28877994]; SH3GL1 (IntAct) [PMID 28877994]; SH3GLB1 (IntAct) [PMID 20562859]; SH3KBP1 (IntAct) [PMID 28877994]; SHKBP1 (IntAct) [PMID 28877994]; SIL1 (BioGRID) [PMID 34079125]; SIPA1L3 (IntAct) [PMID 28877994]; SKIC3 (BioGRID) [PMID 32788342]; SLBP (IntAct) [PMID 28877994]; SLC12A2 (BioGRID) [PMID 34079125]; SLC15A3 (IntAct/BioGRID) [PMID 30833792]; SLC25A13 (BioGRID) [PMID 31536960]; SLC25A24 (BioGRID) [PMID 31536960]; SLC25A46 (BioGRID) [PMID 32877691]; SLC33A1 (BioGRID) [PMID 34079125]; SLC35A3 (BioGRID) [PMID 34079125]; SLC35E3 (BioGRID) [PMID 34079125]; SLC4A7 (BioGRID) [PMID 34079125]; SLC6A15 (BioGRID) [PMID 32788342]; SMCR8 (BioGRID) [PMID 34079125]; SMN1 (IntAct) [PMID 28877994].
LRRC59 interacts with SMN2 (IntAct) [PMID 28877994]; SMPD4 (BioGRID) [PMID 34079125]; SMTN (IntAct) [PMID 28877994]; SNAP29 (BioGRID) [PMID 34079125]; SNAP47 (BioGRID) [PMID 34079125]; SNCA (BioGRID) [PMID 36634849]; SND1 (BioGRID) [PMID 32788342, 34079125]; SNORC (IntAct/BioGRID) [PMID 32296183]; SNRNP200 (BioGRID) [PMID 32788342]; SNRNP70 (IntAct/BioGRID) [PMID 28877994, 29802200]; SNW1 (IntAct) [PMID 28877994]; SNX19 (BioGRID) [PMID 34079125]; SNX9 (IntAct) [PMID 28877994]; SOAT1 (BioGRID) [PMID 34079125]; SORBS1 (IntAct) [PMID 28877994]; SORBS2 (IntAct) [PMID 28877994]; SPATS2 (BioGRID) [PMID 32788342, 34079125]; SPATS2L (BioGRID) [PMID 32788342, 34079125]; SPCS2 (BioGRID) [PMID 34079125]; SPCS3 (BioGRID) [PMID 34079125]; SPINT1 (IntAct) [PMID 28877994]; SPTAN1 (IntAct) [PMID 28877994]; SPTBN1 (IntAct) [PMID 28877994]; SQSTM1 (IntAct/BioGRID) [PMID 28877994, 33545068]; SRC (IntAct/BioGRID) [PMID 28877994, 31980649].
LRRC59 interacts with SRP54 (BioGRID) [PMID 32788342, 34079125]; SRP68 (BioGRID) [PMID 32788342]; SRP72 (BioGRID) [PMID 32788342, 34079125]; SRPK3 (IntAct/BioGRID) [PMID 32707033]; SRPRA (BioGRID) [PMID 34079125]; SRPRB (BioGRID) [PMID 34079125]; SRRM2 (IntAct) [PMID 28877994]; SRRM5 (IntAct/BioGRID) [PMID 30021884]; SRRT (IntAct) [PMID 28877994]; SSBP1 (IntAct) [PMID 22453275]; SSR1 (IntAct/BioGRID) [PMID 28877994, 34079125]; ST7 (BioGRID) [PMID 29395067, 34079125]; STAU1 (BioGRID) [PMID 23125841, 30948266, 32788342, 34079125, 36232890]; STAU2 (BioGRID) [PMID 34079125]; STBD1 (BioGRID) [PMID 34079125]; STIM1 (BioGRID) [PMID 34079125]; STIM2 (BioGRID) [PMID 34079125]; STIP1 (BioGRID) [PMID 33239621]; STOML2 (IntAct) [PMID 28877994]; STON2 (IntAct) [PMID 28877994]; STT3A (BioGRID) [PMID 34079125]; STT3B (BioGRID) [PMID 34079125]; STX18 (BioGRID) [PMID 34079125]; STX4 (BioGRID) [PMID 34079125]; STX5 (BioGRID) [PMID 34079125].
LRRC59 interacts with STX6 (BioGRID) [PMID 34079125]; STX7 (BioGRID) [PMID 34079125]; STX8 (BioGRID) [PMID 34079125]; SUCO (BioGRID) [PMID 34079125]; SUMF2 (BioGRID) [PMID 34079125]; SUN1 (BioGRID) [PMID 34079125]; SUN2 (BioGRID) [PMID 34079125]; SWSAP1 (IntAct) [PMID 31665741]; SYAP1 (BioGRID) [PMID 34079125]; SYNE1 (BioGRID) [PMID 32788342, 34079125]; SYNE2 (BioGRID) [PMID 32788342, 34079125]; TACC1 (BioGRID) [PMID 34079125]; TAPT1 (BioGRID) [PMID 32788342, 34079125]; TBL2 (BioGRID) [PMID 31536960, 32788342, 34079125]; TCTN2 (IntAct/BioGRID) [PMID 26638075]; TCTN3 (IntAct/BioGRID) [PMID 26638075, 34079125]; TEX2 (BioGRID) [PMID 34079125]; TEX264 (BioGRID) [PMID 34079125]; TFAM (IntAct) [PMID 22453275]; TFCP2 (BioGRID) [PMID 31501420]; TFRC (BioGRID) [PMID 34079125]; TGOLN2 (BioGRID) [PMID 35696571]; TM9SF3 (BioGRID) [PMID 34079125]; TMBIM6 (IntAct/BioGRID) [PMID 32296183]; TMCC3 (BioGRID) [PMID 34079125].
LRRC59 interacts with TMED10 (BioGRID) [PMID 34079125, 35271311]; TMED2 (BioGRID) [PMID 34079125]; TMED4 (BioGRID) [PMID 34079125]; TMEM131 (BioGRID) [PMID 34079125]; TMEM131L (BioGRID) [PMID 32788342, 34079125]; TMEM199 (BioGRID) [PMID 34079125]; TMEM201 (BioGRID) [PMID 34079125]; TMEM209 (BioGRID) [PMID 34079125]; TMEM214 (BioGRID) [PMID 32788342, 34079125]; TMEM216 (IntAct/BioGRID) [PMID 26638075]; TMEM222 (IntAct/BioGRID) [PMID 32296183]; TMEM237 (IntAct/BioGRID) [PMID 26638075]; TMEM38B (BioGRID) [PMID 34079125]; TMEM43 (BioGRID) [PMID 34079125]; TMEM60 (IntAct/BioGRID) [PMID 32296183]; TMEM9 (BioGRID) [PMID 34079125]; TMEM97 (IntAct/BioGRID) [PMID 32296183]; TMPO (BioGRID) [PMID 34079125]; TMPRSS11B (BioGRID) [PMID 34709727]; TMPRSS2 (BioGRID) [PMID 34709727]; TMPRSS4 (BioGRID) [PMID 34709727]; TMT1A (BioGRID) [PMID 34079125]; TMTC3 (BioGRID) [PMID 34079125]; TMX1 (BioGRID) [PMID 34079125]; TMX3 (BioGRID) [PMID 34079125].
LRRC59 interacts with TMX4 (BioGRID) [PMID 34079125]; TNF (BioGRID) [PMID 27545878]; TNFRSF1A (IntAct) [PMID 14743216]; TNIK (IntAct) [PMID 17353931]; TOMM22 (BioGRID) [PMID 31536960]; TOMM6 (BioGRID) [PMID 31536960]; TOR1A (BioGRID) [PMID 34079125]; TOR1AIP1 (BioGRID) [PMID 34079125]; TOR1AIP2 (BioGRID) [PMID 34079125]; TPP1 (BioGRID) [PMID 31536960]; TRAF6 (IntAct) [PMID 17353931]; TRAM1L1 (IntAct/BioGRID) [PMID 32296183]; TRIM13 (BioGRID) [PMID 34079125]; TRIM26 (BioGRID) [PMID 34079125]; TRIM31 (BioGRID) [PMID 34650049]; TRIM37 (BioGRID) [PMID 33194618]; TRIM67 (BioGRID) [PMID 36215168]; TRPM7 (BioGRID) [PMID 34079125]; TSPO2 (IntAct/BioGRID) [PMID 32296183]; TTC13 (BioGRID) [PMID 34079125]; TTC17 (BioGRID) [PMID 34079125]; TUFM (BioGRID) [PMID 31536960]; TXNDC15 (BioGRID) [PMID 34079125]; TXNDC16 (BioGRID) [PMID 34079125]; TXNDC5 (BioGRID) [PMID 34079125].
LRRC59 interacts with TYRO3 (IntAct/BioGRID) [PMID 35384245]; TYW1 (BioGRID) [PMID 34079125]; U2AF2 (BioGRID) [PMID 26641092]; UBAC2 (IntAct/BioGRID) [PMID 22119785]; UBAP2L (BioGRID) [PMID 32788342]; UBC (IntAct) [PMID 26496610]; UBE2A (BioGRID) [PMID 28031328]; UBE2J1 (BioGRID) [PMID 34079125]; UBL4A (BioGRID) [PMID 23246001]; UBQLN2 (BioGRID) [PMID 30442662]; UBXN4 (BioGRID) [PMID 34079125]; UBXN8 (BioGRID) [PMID 34079125]; UFL1 (BioGRID) [PMID 32807901, 34079125]; UGGT1 (BioGRID) [PMID 34079125]; UGGT2 (BioGRID) [PMID 34079125]; UGT2B7 (IntAct) [PMID 24366439]; UGT8 (BioGRID) [PMID 34079125]; UNC93B1 (IntAct/BioGRID) [PMID 30833792]; UPF1 (BioGRID) [PMID 32788342]; UQCRC1 (BioGRID) [PMID 31536960]; UQCRC2 (BioGRID) [PMID 31536960]; UQCRH (BioGRID) [PMID 31536960]; USE1 (BioGRID) [PMID 34079125]; USP16 (BioGRID) [PMID 32788342]; USP20 (IntAct/BioGRID) [PMID 19615732].
LRRC59 interacts with USP33 (BioGRID) [PMID 34079125]; VANGL1 (BioGRID) [PMID 34079125]; VANGL2 (BioGRID) [PMID 34079125]; VAPA (BioGRID) [PMID 34079125, 35271311]; VAPB (BioGRID) [PMID 34079125]; VCAM1 (IntAct) [PMID 22623428]; VCL (BIND) [PMID 15163412]; VCP (BioGRID) [PMID 31536960, 35562734]; VDAC2 (BioGRID) [PMID 32788342]; VEZT (BioGRID) [PMID 34079125]; VHL (IntAct) [PMID 17353931]; VIRMA (BioGRID) [PMID 29507755]; VKORC1L1 (BioGRID) [PMID 34079125]; VMP1 (BioGRID) [PMID 34079125]; VRK2 (BioGRID) [PMID 34079125]; WDR41 (BioGRID) [PMID 34079125]; WDR44 (BioGRID) [PMID 34079125]; WDR5 (BioGRID) [PMID 33022573]; WDR76 (BioGRID) [PMID 25817432]; WLS (BioGRID) [PMID 34079125]; WWP2 (BioGRID) [PMID 31048545]; XRCC6 (BioGRID) [PMID 30585729]; XXYLT1 (BioGRID) [PMID 34079125]; YAP1 (BioGRID) [PMID 31501420]; YBX1 (IntAct/BioGRID) [PMID 23986595, 25497084, 32788342].
LRRC59 interacts with YBX3 (BioGRID) [PMID 32788342]; YKT6 (BioGRID) [PMID 34079125]; ZBTB2 (BioGRID) [PMID 33301849]; ZBTB33 (BioGRID) [PMID 32788342]; ZC3H15 (BioGRID) [PMID 32788342]; ZC3H18 (BioGRID) [PMID 29298432]; ZC3HAV1 (BioGRID) [PMID 32788342, 34079125]; ZFYVE27 (BioGRID) [PMID 34079125]; ZMPSTE24 (BioGRID) [PMID 34079125]; ZNF318 (IntAct/BioGRID) [PMID 30021884]; ZNF598 (BioGRID) [PMID 28685749]; ZNF622 (BioGRID) [PMID 34079125]; ZRANB1 (BioGRID) [PMID 35944360]; ZSCAN21 (IntAct/BioGRID) [PMID 30021884]; ZW10 (BioGRID) [PMID 34079125].